MP:0003451 absent olfactory bulb
Mus musculus, Enrichr library MGI Mammalian Phenotype 2017

Set type: genes associated with a phenotype

Genes (11):
Chd7, Csk, Fgf8, Gli3, Lrp2, Ncoa6, Ndst1, Pax6, Phgdh, Rpgrip1l, Ttc21b
